microRNA set: telethonin binding (GO:0031433)
Species: Homo sapiens
Database: miEAA, GO Annotations indirect mature

microRNAs (80):
- hsa-miR-1-3p
- hsa-miR-103a-2-5p
- hsa-miR-1255b-2-3p
- hsa-miR-125a-3p
- hsa-miR-1297
- hsa-miR-1304-3p
- hsa-miR-144-3p
- hsa-miR-197-3p
- hsa-miR-197-5p
- hsa-miR-1976
- hsa-miR-2276-3p
- hsa-miR-2355-5p
- hsa-miR-26a-5p
- hsa-miR-26b-5p
- hsa-miR-3132
- hsa-miR-329-3p
- hsa-miR-34c-3p
- hsa-miR-361-3p
- hsa-miR-362-3p
- hsa-miR-371a-5p
- hsa-miR-371b-5p
- hsa-miR-372-5p
- hsa-miR-373-5p
- hsa-miR-377-3p
- hsa-miR-378a-5p
- hsa-miR-3934-5p
- hsa-miR-3941
- hsa-miR-411-5p
- hsa-miR-4284
- hsa-miR-4465
- hsa-miR-4485-5p
- hsa-miR-4524a-3p
- hsa-miR-4524b-3p
- hsa-miR-4650-3p
- hsa-miR-4659a-3p
- hsa-miR-4659b-3p
- hsa-miR-4676-5p
- hsa-miR-4695-3p
- hsa-miR-4722-3p
- hsa-miR-4772-3p
- hsa-miR-4789-3p
- hsa-miR-499a-3p
- hsa-miR-499b-3p
- hsa-miR-5000-5p
- hsa-miR-5001-3p
- hsa-miR-5193
- hsa-miR-548aa
- hsa-miR-548ap-3p
- hsa-miR-548as-3p
- hsa-miR-548at-3p
- hsa-miR-548ay-3p
- hsa-miR-548t-3p
- hsa-miR-569
- hsa-miR-575
- hsa-miR-603
- hsa-miR-616-5p
- hsa-miR-621
- hsa-miR-660-3p
- hsa-miR-6727-3p
- hsa-miR-6734-3p
- hsa-miR-6736-3p
- hsa-miR-6747-3p
- hsa-miR-6755-5p
- hsa-miR-6778-3p
- hsa-miR-6787-3p
- hsa-miR-6790-3p
- hsa-miR-6791-3p
- hsa-miR-6804-5p
- hsa-miR-6821-3p
- hsa-miR-6823-5p
- hsa-miR-6829-3p
- hsa-miR-6832-5p
- hsa-miR-6836-3p
- hsa-miR-6858-3p
- hsa-miR-6875-3p
- hsa-miR-6890-3p
- hsa-miR-764
- hsa-miR-7975
- hsa-miR-8485
- hsa-miR-96-3p
